# cataract 48

Organism: Rattus norvegicus
Source: Rat Genome Database disease ontology annotations
Evidence codes: ISO sequence orthology

A cataract that has material basis in homozygous mutation in the DNMBP gene on chromosome 10q24 and is characterized by infantile or early-childhood cataracts and visual impairment.

Genes annotated directly (1):
- Dnmbp (dynamin binding protein): ISO from OMIM; ISO from ClinVar PMID:25741868

Identifier: DOID:0070354
Synonyms: CTRCT48; DNMBP-RELATED CONDITION
Parent terms: is a autosomal recessive disease; is a cataract
